# Charcot-Marie-Tooth disease

Organism: Drosophila melanogaster
Source: Alliance of Genome Resources disease annotations
Evidence codes: IEA electronic annotation

A neuromuscular disease that is characterized by a slowly progressive degeneration of the muscles of the foot, lower leg, hand and forearm.

Associated genes (25):
- AlaRS (Alanyl-tRNA synthetase): implicated via orthology, IEA based on ALA1 (Sce)
- AlaRS-m (Alanyl-tRNA synthetase, mitochondrial): implicated via orthology, IEA based on ALA1 (Sce)
- AsnRS (Asparaginyl-tRNA synthetase): implicated via orthology, IEA based on DED81 (Sce)
- CG3632 (uncharacterized protein): implicated via orthology, IEA based on YMR1 (Sce)
- CG5026 (uncharacterized protein): implicated via orthology, IEA based on YMR1 (Sce)
- Fas3 (Fasciclin 3): implicated via orthology, IEA based on CADM3 (Hsa)
- FIG4 (FIG4 phosphoinositide 5-phosphatase): implicated, CEA (P{TRiP.HMS01749}unspecified) PMID:26708557; CEA (P{KK102943}unspecified) PMID:26708557
- fzo (fuzzy onions): implicated via orthology, IEA based on MFN2 (Hsa)
- Gdap1 (Gdap1): implicated, CEA (P{GD10713}unspecified) PMID:25122658; CEA (P{GD10713}unspecified) PMID:28065847; CEA (P{UAS-Gdap1.L}unspecified) PMID:25122658; 1 more
- GlyRS (Glycyl-tRNA synthetase): implicated, CEA (P{UAS-GlyRS.P234KY.HA}unspecified) PMID:24807208; CEA (P{UAS-GlyRS.G240R.HA}unspecified) PMID:24807208 | implicated via orthology, IEA based on GARS1 (Hsa)
- GstT1 (Glutathione S transferase T1): marker via orthology, IEA based on GSTT2 (Hsa), Gstt2 (Rno)
- GstT2 (Glutathione S transferase T2): marker via orthology, IEA based on GSTT2 (Hsa), Gstt2 (Rno)
- GstT3 (Glutathione S transferase T3): marker via orthology, IEA based on GSTT2 (Hsa), Gstt2 (Rno)
- GstT4 (Glutathione S transferase T4): marker via orthology, IEA based on GSTT2 (Hsa), Gstt2 (Rno)
- Itpr (Inositol 1,4,5,-trisphosphate receptor): implicated via orthology, IEA based on ITPR3 (Hsa)
- kcc (kazachoc): implicated via orthology, IEA based on SLC12A6 (Hsa)
- Marf (Mitochondrial assembly regulatory factor): implicated, CEA (Marf<B>) PMID:25313867; CEA (P{GD11094}unspecified) PMID:24469638 | implicated via orthology, IEA based on MFN2 (Hsa)
- mt:ATPase6 (mitochondrial ATPase subunit 6): implicated via orthology, IEA based on ATP6 (Sce)
- mtm (myotubularin): implicated via orthology, IEA based on YMR1 (Sce)
- Mtmr6 (Myotubularin related protein 6): implicated via orthology, IEA based on YMR1 (Sce)
- Polr3B (RNA polymerase III subunit B): implicated via orthology, IEA based on POLR3B (Hsa)
- Ser (Serrate): implicated via orthology, IEA based on JAG1 (Hsa)
- Sply (Sphingosine-1-phosphate lyase): implicated, CEA (P{TRiP.HMS02684}unspecified) PMID:28077491; CEA (P{TRiP.HMS02526}unspecified) PMID:28077491
- TyrRS (Tyrosyl-tRNA synthetase): implicated, CEA (P{UAS-TyrRS.E195K}unspecified) PMID:21384131; CEA (P{UAS-TyrRS.152-155delVKQV}unspecified) PMID:21384131; CEA (P{UAS-TyrRS.G40R}unspecified) PMID:21384131 | implicated via orthology, IEA based on YARS1 (Hsa)
- vn (vein): implicated via orthology, IEA based on NRG1 (Hsa)

Shown not to apply (1):
- TyrRS : not implicated, CEA (P{UAS-TyrRS.K264N}unspecified) PMID:21384131

Further genes annotated to more specific terms (67):
Prps, COX6AL2, CG13133, Lam, fabp, COX6AL, CG2246, AspRS-m, Slc25A46b, shi, garz, CG2082, unc-104, Pdxk, CG32280, TER94, RhoGEF4, CG13516, RhoGAP54D, CG13531, insc, Pdk, HisRS, CG30269, CG13510,
Hex-t2, tn, CG30273, Atpalpha, Nep2, CG5435, Mpv17, MetRS, AIF, PNKP, Nep1, Hex-A, CG4250, MESK2, levy, form3, sr, CG4942, iav, jp, stv, Hsp67Bc, nan, l(2)efl, Slc25A46a,
Abd-B, Nep4, Surf1, Dhc64C, Drp1, Rab7, CG1544, Naglu, LysRS, Gbeta13F, GAL4, Hex-C, CG42674, LamC, Sbf, CG4461, CG13559

Identifier: DOID:10595
Synonyms: Charcot Marie disease; Charcot Marie Tooth hereditary neuropathy; Charcot Marie Tooth muscular atrophy; Charcot Marie Tooth syndrome; CMT - Charcot-Marie-Tooth disease; hereditary areflexic dystasia
Parent terms: is a motor peripheral neuropathy; is a neuromuscular disease
Child terms with annotated genes: Charcot-Marie-Tooth disease type 1 (8); Charcot-Marie-Tooth disease type 2 (35); Charcot-Marie-Tooth disease type 4 (12); Charcot-Marie-Tooth disease type X (4); Charcot-Marie-Tooth disease intermediate type (14); Charcot-Marie-Tooth disease type 6 (5); congenital vertical talus (1)
